# anterograde dendritic transport of messenger ribonucleoprotein complex

Organism: Rattus norvegicus
Source: Gene Ontology annotations
Aspect: biological process
Evidence codes: IBA biological aspect of ancestor; IDA direct assay; IEA electronic annotation; IEP expression pattern; IMP mutant phenotype; ISO sequence orthology

The directed movement of a messenger ribonucleoprotein complex along microtubules in nerve cell dendrites towards the postsynapse.

Genes annotated directly (2):
- Kif5c (kinesin family member 5C): involved in, IEA; ISO
- Stau2 (staufen double-stranded RNA binding protein 2): involved in, IDA (occurs in hippocampal formation) PMID:16418534; IEP (occurs in hippocampal formation) PMID:16418534; IMP (occurs in hippocampal formation) PMID:16418534; IBA

Identifier: GO:0098964
Synonyms: anterograde dendritic transport of mRNA RNP complex
Parent terms: is a anterograde dendritic transport
